Organism: Xenopus tropicalis
Source: Alliance of Genome Resources disease annotations
Evidence codes: IEA electronic annotation

Associated genes (1):
- ndrg1 (N-myc downstream regulated 1): implicated via orthology, IEA based on NDRG1 (Hsa), Ndrg1 (Mmu)

Disease: Charcot-Marie-Tooth disease type 4D
A Charcot-Marie-Tooth disease type 4 that has material basis in homozygous mutation in the N-myc downstream-regulated gene-1 (NDRG1) on chromosome 8q24.
Identifier: DOID:0110186
Synonyms: Charcot-Marie-Tooth disease, demyelinating, autosomal recessive, type 4D; Charcot-Marie-Tooth disease, demyelinating, type 4D; Charcot-Marie-Tooth neuropathy, type 4D; CMT4D; hereditary motor and sensory neuropathy, LOM type; HMSN4D
Parent terms: is a Charcot-Marie-Tooth disease type 4; is a autosomal recessive disease; is a Refsum disease
